Organism: Sus scrofa
Source: Gene Ontology annotations
Aspect: biological process
Evidence codes: IBA biological aspect of ancestor; IEA electronic annotation; ISS sequence or structural similarity

Genes annotated directly (3):
- AR (androgen receptor): acts upstream of, ISS
- PSME3 (proteasome activator subunit 3): involved in, IEA; ISS
- SRC (SRC proto-oncogene, non-receptor tyrosine kinase): involved in, IBA; IEA

Genes annotated directly: involved in, IEA (12):
HTT, TNFAIP3, RELA, CFLAR, SIAH2, RIPK1, SH3RF1, BIRC6, TGFBR1, NRP1, ITGAV, SCG2

Further genes annotated to more specific terms (20):
BRCA1, CSF2, DDX3X, FAIM2, FGG, GATA1, GDNF, GRINA, HMGB2, HMOX1, ICAM1, IFI6, PEA15, RNF34, SERPINE1, SFRP2, TERT, TMBIM1, TNF, UNC5B

GO term: negative regulation of extrinsic apoptotic signaling pathway
Any process that stops, prevents or reduces the frequency, rate or extent of extrinsic apoptotic signaling pathway.
Identifier: GO:2001237
Synonyms: negative regulation of extrinsic apoptotic signalling pathway
Parent terms: is a negative regulation of apoptotic signaling pathway; is a regulation of extrinsic apoptotic signaling pathway
Regulates: negatively regulates extrinsic apoptotic signaling pathway
Child terms with annotated genes: negative regulation of extrinsic apoptotic signaling pathway via death domain receptors (14); negative regulation of extrinsic apoptotic signaling pathway in absence of ligand (8)
